# Liver Failure, Acute

Organism: Homo sapiens
Source: DisGeNET, all sources
Class: Disease or Syndrome

Score 0.3 or more (24):
TNF, ATP7B, HGF, FAS, ALB, GC, IL1RN, GFER, KRT8, KRT18, MAPK8, FASLG, SERPINC1, CSF3, ALDOB, CAST, CD74, INHBA, INS, POMC, SCO1, GPNMB, FST, PANX1

Score 0.1 to 0.3 (50):
IL6 TLR4 CASP3 NOS3 ATM CASP9 CD14 ABCC2 MET NOS2 PTGS2 COL1A2 FGA HSPA8 KCNJ10 LTC4S PTAFR THBD UCP2 BRIP1 INS-IGF2 CASP12 NBAS POLG FAH
JAK2 MST1 POLG2 TRMU SCYL1 RINT1 CACNA1S CYC1 F5 GPR35 GPT HADH HLA-B MEFV MPV17 RYR1 TCF4 EIF2AK3 IKZF1 VPS13A ACAD9 LARS1 PORCN ITCH GFM1

Score below 0.1, mostly text-mined (208):
HMGB1, F2, IL1B, IL10, CCL4, MIR122, AFM, HDAC2, HMOX1, IL1A, PPARA, SLC1A2, MSC, HDAC6, GTF2A1L, STON1, NLRP3, STON1-GTF2A1L, MIR223, AFP, AHSG, BCHE, DDIT3, DGUOK, GSK3B,
IFNG, OTC, PEBP1, PRKAA1, RELA, CXCL12, SYT1, TP53, UGT1A, ABCG2, SLC17A5, GORASP1, WNK1, PIM3, ACADM, ACP3, AHR, AKT1, ALAS1, ALPP, ERGIC1, AQP4, AR, ATHS, BCL2,
OPN1SW, BID, BST2, CASP8, CD86, ENTPD1, CD40LG, CEL, CGA, CCR5, KLF6, CRP, CTLA4, CTNNB1, CX3CR1, CYP1A2, CYP2E1, CYP3A4, ESR1, FABP1, FABP7, FBP1, FCGR3A, FCGR3B, FOXO3,
G6PD, GABPA, GFAP, CXCR3, GTF2H1, HIF1A, HNF4A, HSPA5, HSPG2, ID1, IFNA1, IFNA13, IFNB1, IL1R1, IL2, CXCL8, IL18, ITGAM, MARS1, KMT2A, MPO, MSMB, MT-CO2, MYD88, NFE2L2,
NT5E, SERPINE1, ABCB1, PIK3CA, PIK3CB, PIM1, PIK3CD, PIK3CG, SERPINF2, PPP2R5A, PRKAA2, PRKAB1, RBP4, RHD, S100A10, S100A12, CCL2, SDC1, SLC6A12, SLC12A2, SLPI, SOAT1, STAR, STAT1, STAT3,
MAP3K7, PPP1R11, TGFB1, TGFBR2, THBS1, THPO, TLR2, TLR3, TNFAIP3, TNFAIP6, TXN, UGT2B7, VIP, VWF, SCLC1, TFEB, ARHGEF5, SOCS1, BECN1, RIPK1, TNFRSF10B, SQSTM1, TIMELESS, RGN, PPIG,
LONP1, AIM2, MFN2, BCL2L11, ABCB6, YAP1, ATG7, TXNIP, KHDRBS1, CYSLTR1, CCL27, SLC27A5, SIRT2, TBC1D9, SIRT1, NUP62, ATRNL1, HAVCR1, SIGLEC9, PDLIM3, IGHV1-3, ERO1A, RRM2B, EXOSC3, DCTN4,
SLC25A37, STX18, TLR9, KCTD9, NAT10, ACKR3, HAMP, CXCL16, GSDMD, DHDDS, ASRGL1, PARP9, SESN2, TMPRSS13, EVA1A, SLA2, SERAC1, SHANK3, LMLN, PIK3IP1, APOA5, PPARGC1B, IFNL3, BTBD8, MIR155,
MIR17, MIR19A, MIR210, MIR214, MIR375, MIR1224, OCLN, MTCO2P12

UMLS: C0162557
